Gene list: VZ in midlateral extrastriate cortex (area 19)
Species: Homo sapiens
Database: Harmonizome dataset Allen Brain Atlas Prenatal Human Brain Tissue Gene Expression Profiles
Set type: tissue
Association: gene-tissue associations by differential expression of gene across tissues
Measurement: gene expression by microarray

High expression (1476):
LOC727930, PACSIN3, ENO1, FLNA, RAD9A, DPEP1, CNTFR, MINDY1, H1-0, MIR9-3HG, CA3, GSTM2P1, VIM, TPP1, C1QL1, ECI2, RFXANK, VPS35, SFXN5, MPV17, PFN1, CNPY4, COPZ1, LOXL4, COMT,
TAGLN2, ACTN4, CAPG, HEATR6, GNPDA1, CBX8, DDX47, TGFB1I1, EDARADD, DNAJC1, ATPAF2, SYT11, PSME1, CSTB, CRNKL1, GALNT16, SERPINH1, SNX1, UCP2, ECE1, ILK, TEAD4, APOBEC3C, SRSF9, RUFY1,
PRKD2, PSRC1, BANP, NECTIN2, FGFBP3, EFEMP2, MXRA8, PNRC1, S1PR3, LOC727820, KCNN3, P3H4, VGLL4, MFAP4, EMC4, ACTN1, LRP10, GLT8D1, TNFRSF1A, HLA-A, NOTCH1, POLR2C, NCSTN, GNAI2, HMGCL,
LARS2, SFRP2, FSTL1, SHMT1, TOB2, LINC01096, DMRT3, GABARAP, HLA-C, PATZ1, SNX8, TGFB1, GALK1, CDKAL1, ANAPC1, DAPK2, LGALS3BP, SMG9, JUND, RBM42, OR2A20P, PEA15, RPA1, DNAJB1, CASP6,
JMJD6, HLA-L, UBE2I, FZD2, ROR1, HLA-H, SRP68, GSTM5, CRTC2, CNPY3, FOXO4, HLA-DPA1, OBSL1, KRT7, SCAMP2, GPX3, CKB, NMT1, PFN1P2, RFC2, AAAS, CTDSP2, C19orf18, CCN1, MFAP1,
CRYAB, SELENON, MGARP, ANG, ARAF, AEBP1, NRM, RFX5, POLR2J, SEMA5B, P2RX4, H1-10, NOP14, EIF1P3, CLCC1, ECHDC2, SARS2, FAXDC2, FZD8, JAM3, NAGA, CBR1, LRRC1, WDR55, USP28,
P3H2, CCS, GBP2, SLC25A43, CLIP3, ANKRD13C-DT, HSPB1, MFAP2, REEP4, RGS1, HSD17B14, ACP3, IFNGR1, MPST, TFAP2C, TSEN34, SOAT1, FCGR3A, PLOD1, MDK, LPXN, TIMP2, THSD1, UNK, LOC389842,
AXL, ACY3, HLA-E, BBS9, PHYHD1, DET1, DCPS, NEMP1, TNFRSF12A, PSAP, CAPZB, UHRF2, PDLIM7, ARHGEF1, WDR19, FAHD2A, CDH23, CTNNA1, FIP1L1, FBXL7, KLF3, RNASE4, TEAD2, LRP5, CLU,
CSF2RA, ITGB5, PIK3IP1, MAVS, SPSB4, BST2, OSGEPL1, TRIP11, PLEKHG4, ARSL, LOXL1, ZNF740, PAXIP1, RANBP1, LMAN2, DIPK1C, CD40, SFXN2, SERTAD3, APOBEC3F, PRMT5, PDGFD, TDP1, RPN2, SUSD3,
CD99, NCF1C, E2F5, MTHFD1, ADGRF4, EMP3, APBB2, GNGT2, CSTF2, ANKRD35, PLAGL2, ADAM15, CTAGE10P, AGPAT2, CWF19L1, DDR1, FMO1, RAB8A, APOM, SULT1C4, KXD1, PEX19, ATF3, SLC25A20, SOX6,
UFSP2, IDH2, CUX1, ZNF207, ZBED3, PRDM16-DT, PRKCA, PIH1D1, DECR1, TNIP1, PABIR3, BCKDHA, INO80C, HLA-B, OR2A9P, SERP1, CNMD, CTDSP1, DTD1, MRPL16, RRP8, HNRNPC, SAT1, GSTM1, LOC727803,
PHLDB3, SLC3A2, EZR, PGGHG, RCC1L, CD14, AS3MT, THYN1, TIMP1, TMEM131, TRA2B, CLK3, TRIP10, SNRNP200, PIM1, SGCG, H3P6, LMNA, COL5A1, BOC, GYS1, TPM2, LTBP1, HLA-DOA, RSRC2,
CHTOP, TNFRSF10D, CALHM2, SREBF1, MED11, LOC727983, RIPOR3, PHGDH, NID1, PRPF38A, ZNF560, SZRD1, CNN3, MAN1A1, PPCDC, RRAS, LOC649330, ARHGEF40, EIF1, DOCK8-AS1, ADAM10, GPR137B, SLC44A2, CD33, GNRHR2,
HSPA1B, GSTK1, PDLIM2, HEXA, PALLD, PRSS33, RCE1, EVA1A, MUTYH, MCCC1, KCNE3, RABGAP1L, TAP1, ALKBH1, ACTMAP, PMF1, FLII, LRRC75B, PDE6B, RBM7, ZNF768, GLI3, SLC9A4, HLA-F, DFFA,
MOB3B, ZNF44, COG2, RGL2, DCP1B, HMG20B, CERS2, SOX3, MAMDC2, CMTM3, PARP1, ANXA6, RNF114, SIGLEC7, NEK9, PLAC8, CD81, COL4A6, CHRDL2, FBXO32, USP39, MTARC2, PRPS1L1, ZNF143, TPRA1,
LRRC42, CXCL16, PDCD6IP, CD69, ZFP36, KBTBD12, DDX60L, GFAP, NAALADL1, EGLN3, CHAMP1, SLC38A10, SHROOM3, PTTG1IP, CIITA, SEPTIN9, IKBKB, CNOT1, SERPING1, PRKD1, ACSF3, SH3TC1, TMEM98, ERMP1, FES,
U2AF2, FBXW8, LRRCC1, ABHD3, TLR6, SMNDC1, PLXNB2, ANKHD1-EIF4EBP3, TREM1, HERC6, CDC73, FOS, CDO1, PAICS, SLC1A5, DHTKD1, AQR, OAS3, SMOX, RCN1, CCL2, FAM3D, ABCD4, BCAN, YIF1A,
RAB9A, HADHB, ARHGEF6, ACSM6, ETS1, B4GALT1, RHOA, C6orf89, KCNH7, ATP6V0E1, CDON, LIPG, METTL25B, NAPEPLD, GPC4, METTL3, EVC2, ARHGAP5-AS1, TBL2, NFE2L2, CDC14C, NEK6, ANGPTL1, NINJ1, CNOT12,
CERS5, PGM1, CYFIP1, CALCOCO1, HES1, DDX41, NR1H2, GATM, N4BP2L1, ID4, GPR108, EIF4E2, KHNYN, SLC2A5, SERINC2, PAX6, DAG1, PAAF1, HFE, MS4A7, TCTN3, MTTP, CNN2, ZNF438, P4HB,
PPP4C, SCARA3, OR4F21, TCAIM, FBXL12, MAN2B1, WASHC5, CREM, TSSC4, TMEM179B, PLIN2, HLA-J, FNBP4, MTARC1, ZPBP, CHD4, RNF135, CDC14B, MAGEA8, ABCB11, TMBIM6, PDE9A, ENKD1, RFT1, TMPRSS5,
INTS14, FAM3A, PTGDR2, SCRN1, ABHD4, NCAN, XRCC6, PHACTR4, NDE1, NELFCD, TM9SF4, HLA-DRA, EIF4A3, PARVA, LRATD2, CALCOCO2, SEPTIN2, CCDC28A, OR7E24, PDIA4, ENG, HMGB4, GPCPD1, RMDN3, NPAT,
SELENBP1, KLC1, PGM2, MYO10, ERBB2, ACOT9, PEF1, ISCU, PRPF19, TTC24, AMBN, CTSH, TSPAN6, ELAVL1, GPS2, SFXN1, NCAPD2, FKBP10, SLC47A1, HLA-G, CHST14, SDC2, SNRPD3, BCKDK, HNRNPD,
MOV10, PSMC3IP, FADD, ZGRF1, NUBP1, HDAC1, DEDD, HNRNPK, PLEC, ZNFX1, LOC440181, LYAR, ABCD3, BMP7, KIFBP, EML3, INPPL1, HDLBP, COL6A2, PLCE1, APPBP2, GADD45A, ADM, DNAAF5, ABCB4,
PROSER1, CBX2, CTSF, BORCS5, CRYAA, PPP1R35, PPIE, TBC1D1, LOC148413, RAB32, NEDD4L, ACSM5, ZNF563, TXNDC12, CCL5, PKNOX1, LOC646903, SUDS3, TPM4, BTD, PSMB8, NUP210, CLNS1A, POLR2D, RBM23,
MAF1, ARFIP1, MCM2, EFNA4, ZSWIM1, CD164, SLAIN1, RIT1, RPA2, SGK3, DDX56, CNOT3, PLD1, CA13, ZNF397, SENP8, CYBA, MTHFSD, CD1C, MCMBP, NFATC3, PLP2, UBE3B, ZNF701, PDPN,
SNRPB, AK2, CLIC1, BBS2, IFT38, DDX27, GTF2IP1, UBAC2, CHCHD3, WASF2, CELSR1, NECAP2, ASAP3, URM1, TTC23, IL18, ELP5, TENT2, PLIN3, P3H1, SNAPIN, FBXO17, MAT2B, ITGA2, TYMP,
GSTM2, RAB8B, DNAJC8, DHRS4L1, RNF122, TMEM248, ATG7, KDM3A, CCDC88B, FAS, CHD7, HMCES, MANBA, C1orf56, TPGS2, DELE1, ZAR1, PLAT, CH25H, LILRB4, STYXL1, DVL3, FN1, EMP2, IRF7,
PAIP2, VAMP3, HOMER3, SMARCA5, ZFAND3, DDB1, CYSLTR2, NAT10, CWC25, THBS2, VWF, FUBP3, C19orf38, CTH, TP53I13, TMED4, PCDHGA5, NOTCH3, DRG2, LAMB2, NUMA1, H2BC18, HLA-DMA, KRT5, STON2,
DNMBP, MRM2, LOC644422, OSM, COPB2, FCGR3B, ATF6, SOX9, SP110, ADGRG6, OR7E156P, APOC1, PF4, SOX2-OT, HAUS5, PBXIP1, LDLRAP1, CASP1, THOC2, KCNJ10, ABTB2, LOC728613, BSG, SUPT20H, TCEA2,
USP46-DT, GOLIM4, IRF3, HACE1, SZT2, ACP6, PIR, GINS4, PLOD3, POTEM, FLNB, SLC16A9, NVL, CCDC127, BTBD19, SSRP1, DSC3, SCRN2, QPRT, SLC11A1, MORC4, MBD2, HMGN2P15, TM9SF1, GYPC,
LRIG2, GPR146, IVD, DNM2, QPCTL, NOD1, MCUB, PEBP4, TPM1, MED28, FNTA, SPARC, HNRNPKP3, TST, TLCD3A, EIF2D, CLEC7A, SIN3A, GLYATL2, SGCB, CHST10, TNFSF18, BEST3, TK1, RAB36,
FKBP4, L3HYPDH, MYT1, TGIF2, GADD45G, GRAP, POFUT3, RANBP3L, DLEU1, AUP1, NBR1, GALM, PDLIM4, TMTC4, E2F7, C1RL, ARL6IP6, LAIR1, BTG3, USP38, SHKBP1, INIP, FAM117A, ST13P4, RRP1B,
RPS6KB2, KCNMB3, NUDT7, TCF3, PTPRJ, ALYREF, MRPL58, RBM14, PRND, CD74, MOXD1, PCGF5, INHBB, RAE1, ACTR3BP2, WDR18, LIMA1, PTPN6, NELFE, TMEM218, TACC3, ZNF219, HNRNPF, ZNF22-AS1, ATPAF1,
RBM38, NKAIN3, APOBEC3G, STOX1, PRPF31, GUCD1, SNRPC, SPCS2, TMEM216, UNC93B5, ZHX2, ITGB1, CLTRN, RILPL2, MKNK1, HVCN1, CTPS2, NUP107, EMG1, WEE1, SERF2, IL18RAP, SERPINB8, NIT1, FLJ32154,
CYBRD1, DNAAF19, SLC6A10PB, ACTB, CCL4, SFRP1, FMO2, PELI2, OR11H1, MED12, CDK5RAP2, PLCB3, CCDC61, APOL4, TOR1AIP1, NNMT, MAGI2, PEX12, GOLGA7, CPXM1, H3-3B, DRAM1, TTC8, APPL2, SDF4,
DLST, TRIP6, KCNJ2-AS1, DSG2, SOX1, FHL1, RASSF10, RAB9BP1, XPO7, WSCD1, LTA4H, HEATR5A, NHERF1, PCMTD2, TMEM11, RHOC, HMGN2P46, ZNF691, CCDC8, OR7E36P, LGALS2, CXCL12, ELF1, PLSCR1, UPF3A,
ZNF322, NME8, SELENOO, POGLUT2, GMNN, POTEKP, CRB2, APLN, AKNAD1, ACSM1, PLK1, HLA-K, INTS9, KIF20A, MED6, PSAT1, CENPF, SCIMP, DNAJA1, SMARCD1, SIPA1, MS4A14, EOMES, NUP133, TBC1D22A,
STBD1, MSN, KANSL3, WARS2, SDE2, C18orf54, NR2E1, MED16, DHX32, SUPT4H1, TCTN1, ZNF532, DLGAP1-AS2, WDR49, MGME1, TEAD3, EEF1D, OGFOD2, STOML2, GSTO2, GCA, UBIAD1, MOB1A, KRTAP4-6, OR7G1,
RHPN1-AS1, HMGN2, LOX, MCM7, BRAT1, CASS4, BPNT1, PARN, LOC643387, GLA, TGM6, RALY, MICB, TAF12, DEFB126, JUN, SMARCE1, UROD, PARP9, GLB1L, AKR7A3, TRIM56, COL11A1, GSTM4, FNTB,
DMRTB1, POLR2J4, NAT9, CWF19L2, TFG, GAB1, PHLDB1, RAB3GAP1, HERC5, CARHSP1, FGD3, NDUFA7, SLC4A2, DTX3L, CDCA7, HSPB8, MACROH2A1, NIPSNAP2, HYI, LAMTOR5, CD2AP, RNF130, NUP43, GPC1, PSMB9,
ACOX1, LRRC57, REPS1, PCDHGB5, ZNF713, GOLM1, PSMB2, TMUB2, TLR1, JRK, SYPL1, ACAA1, UBAP1, EFNB1, ZNF394, TYK2, KCNJ8, MCAM, PLD4, SLC25A18, DPAGT1, CCN2, EEPD1, POLR1H, MTA3,
AKR7L, C1orf35, BOLA2, BMPR1A, COMMD4, FGFR2, MRC2, CIB1, F11R, FKBP14, REST, PLEKHA7, FHOD3, LOC100240735, DARS1, CTSS, YJU2, KTN1-AS1, LPCAT1, TOP1, PROSER2, PARP14, C15orf62, MAPK1, COQ8B,
HMBOX1, ORC1, ATRAID, ADH5, PPT1, GLCCI1, ELMOD2, ISY1, H3C13, EXOSC8, NT5C, MED14, ANXA2, MCL1, CLEC18A, NUDT21, TREM2, SLC41A1, PKMYT1, HSF1, MAGOH, KCNJ13, ANXA2P1, CDKN1B, IL17RC,
LSM2, COX14, PDK4, SOX2, SWAP70, CCL20, ARHGAP30, MOCOS, FKBP9, GCN1, TGIF1, LAPTM4B, METTL22, MVB12A, BCCIP, CEP131, SYNE2, ETNK1, ERLIN2, CD300LF, CDIN1, ADORA3, SNX5, CENPL, GNL1,
H2AZ2, APOC2, GLTP, ZNF577, LBR, PRR13, CCNK, PPIH, UBALD2, AAMDC, YME1L1, UBXN2A, SOX9-AS1, NOX4, KCNAB3, CNKSR3, DDX39B, MCM3, RBM39, MTMR1, POFUT2, ICAM3, PDK3, CTSZ, CIAO2A,
H2AC11, ALG8, FOXJ1, COBLL1, DENND11, RNPEP, OLR1, NAB2, HEG1, HMGN3, LOC124685, CD109, GTF3C2, TMCO6, PPIB, HESX1, OTX1, UBA7, DAGLB, TMEM131L, CLRN1, AP3M1, NCF1, PYGL, SF3A1,
TIGD5, ARHGAP17, NPC2, PRR14, PUF60, OTUD7B, IFITM2, BCL7C, HLA-DMB, SMO, TMEM123, TMEM223, IQGAP2, ERCC5, NXT2, TKTL1, TRMT5, AKR7A2, LOC643441, CCDC102A, PIBF1, MAST4, A2M, ZHX3, DBNDD2,
AJUBA, SORT1, SNAP29, ARAP3, RIOK2, FOSB, SRRT, SMARCB1, MOB3A, TTYH2, NRG1, NSMCE2, KLC4, ACADVL, ELP4, SF3B5, TMEM92, STOM, API5, RAD51C, ADAM17, MERTK, HAUS8, TIE1, GSTP1,
C2orf68, ATP1A1-AS1, PKN3, CRYL1, SNCAIP, PHAF1, ITGAX, ANXA2P3, C1orf116, TWSG1, SIGLEC8, PPP1CA, WNT8B, SERPINB6, GSDMD, ORAI1, CREB5, SPP1, PDIA5, ZNF569, SPTLC1, HEPH, ARSA, DAD1, IFIH1,
IFI30, CTSLP6, SERTAD1, SPINK8, SERPINB3, SYNRG, PRAG1, H1-2, PGGT1B, ZSCAN5A, SRSF6, ERMAP, SEC61A1, ACVR1, EMX2, IL12A, OR1C1, DHX40, RTL8A, FCGRT, POLD3, OPN3, TRIM6, CLDND1, TSPAN31,
H3-3A, METTL23, PPM1G, CENPV, ATP1B2, IL32, NUDT5, OS9, DMRTA2, LOC100288860, STAG1, REXO2, HCLS1, ATOSA, USP40, FILIP1, UBL7, PRPF8, RGN, ADGRV1, DCAF16, FAT1, SLC30A1, TULP2, ANXA1,
ECRG4, ACE2, MIR100HG, SLC40A1, PRDM1, KIAA1958, DHODH, TRMT112P6, SSX2B, GMPS, ZNF407-AS1, LOC653653, SLC2A8, CFAP300, ST13P2, MICA, SAP30, PPP2R5C, DDOST, NLRX1, EFCAB14, LOC100268168, PECAM1, GGACT, FADS1,
ZNF384, TTYH1, WWTR1, GSTZ1, SDC4, RAB21, PIGU, CTSB, KIAA0586, NUP205, GRSF1, POLG, ROM1, MYLK2, RFTN2, PTBP1, EREG, IFITM4P, FLOT2, SUMF1, PLTP, CASP7, GABPB1, NAXE, MAP3K20,
CPT2, GTF2I, SORD, SH3BP1, MPDZ, MIR9-1HG, FOLR1, S100PBP, STX10, RDM1, BMP2K, TSPAN12, RMI1, SALL1, GPNMB, GDF6, OXA1L, FGFRL1, GTF3C5, OSBPL9, TBL1Y, IL6R, ANAPC11, CNTRL, ASB3,
ZNF516, TBXAS1, ADHFE1, CKLF, CPNE1, CIMIP2B, LXN, BNIP2, DMAC2, SAMD4B, MASTL, IFI27L2, H3C11, H2AC17, RAB5C, LIX1L, TMX2, PARVG, CDK4, H3C3, RMI2, SCML2, SGCE, ELP2, PCNP,
RAD51, AIMP1, IFT56, NUP214, ACAA2, TMPO, PLS3, PNRC2, PDCL, SNRPA, TRMO, RLN2, KYAT3, COG4, MDC1, GPR34, DPF2, HDAC3, CSTF1, OPLAH, USP27X-DT, CNBP, LOC100133150, FAHD2B, NME4,
ACADSB, MAP3K14, STON1-GTF2A1L, LOC100129034, LRRC58, MIR663AHG, SMC5, SLC2A12, RBBP7, BRIX1, HKDC1, PRKAG1, CD44, PHIP, AQP5, OR8J3, TRERF1, NOTCH2, NOL11, SLC15A4, GEM, H3C15, OGG1, ADRB2, IGFLR1,
PDCL3, PGF, LZTFL1, MMP19, PHF13, TMEM39A, C21orf91, FOXD4L4, METTL16, SLC60A2, PCBP2, CINP, C14orf119, OSER1, RNF185, PRTFDC1, RDH11, SINHCAF, TAGLN, EPB41L2, MID1IP1, NCOR1, PRELP, LOC100132306, FMO4,
EPCIP-AS1, CCDC22, DTWD1, NPL, JUNB, TICAM2, PTGER4P2-CDK2AP2P2, C3AR1, FAM86C2P, PTPN21, NRARP, FUS, DDX60, TGFBR2, TOB2P1, GMCL1, FMNL3, CASP5, PXDN, RNF26, HK3, CLN5, TTI1, BLNK, CTSV,
APOBEC2

Low expression (152):
TP73, NDUFB1, CRLF1, SRMS, ZPLD1, GNG8, MAGEB1, ALOX12P2, SOAT2, OR4X1, OR2T12, ZNF30, NPW, NOXO1, ENTPD6, PRKCE, COX6A1, AOC1, SULT4A1, SLC17A3, MYO1H, SLITRK3, ZNF354A, TRIM40, CALN1,
ABCC11, TBC1D24, ADH1C, PRODH, NPHS2, EPHA10, HOXD1, CARMIL3, TRIM29, GJD3, OPRM1, CNGB1, OR5L2, VSTM2L, EBI3, EZHIP, BEX1, KIF12, KCNS1, RAC3, ARHGDIG, LRRC3, PAK6, APOC3, PLXNA1,
ARHGAP27, CACFD1, KRT25, CDS1, BICRA, OR51M1, GH2, OR10A6, DCSTAMP, NME2P1, NGEF, SSC5D, RBPJL, LPO, AGXT, RGS11, CEBPE, TAAR8, ETV7, RXFP3, HS6ST3, ORM1, HOXB13, KCNH4, CXCL3,
KCNK5, WFDC5, TENT4B, NPM3, SOX14, RNF157, KLHL18, MGC16025, OR6B3, ADCY1, CALM2, GPR61, LDHAL6A, OR2T34, PLCXD3, HTR1B, OTUD6A, PSD, LINC01260, SMAD7, GLP2R, PRRT3, SPNS2, PCDHA3, SLC6A11,
C2CD2L, TMEM150B, SPOCK3, TMEM151A, MGC34800, MEF2A, LCN1, B3GAT1-DT, MADCAM1, OR1N1, LY6G6F, MYL3, MCHR2, BFSP1, HOOK1, CAPN10, FAM153A, LINC00626, BSPRY, SLC1A1, NELL2, SIPA1L3, SLC25A42, NLRP9, NME2,
FAM43B, OR4D5, PLPPR2, AJM1, OR1A1, POLR1HASP, GPR68, GHSR, CERT1, BRSK2, BICDL1, PRDM9, NOL6, OR13H1, UCA1, CPE, OR2T6, LOC100130264, CLCN4, FRMD3, CSPG4P2Y, FADS6, HOMER1, MAP7D2, GABBR2,
ADRA2B, TADA2B
